Organism: Homo sapiens
Source: miEAA, GO Annotations indirect mature

microRNAs (161):
hsa-miR-762, hsa-miR-1914-3p, hsa-miR-363-3p, hsa-miR-16-1-3p, hsa-miR-7-5p, hsa-miR-582-3p, hsa-let-7i-5p, hsa-miR-92a-3p, hsa-miR-4270, hsa-miR-32-5p, hsa-miR-455-3p, hsa-miR-3615, hsa-miR-4688, hsa-miR-605-3p, hsa-miR-5088-3p, hsa-miR-7847-3p, hsa-miR-17-5p, hsa-miR-3714, hsa-miR-324-3p, hsa-miR-5194, hsa-miR-6873-5p, hsa-miR-548ao-5p, hsa-miR-6873-3p, hsa-miR-508-5p, hsa-miR-186-5p,
hsa-miR-101-3p, hsa-miR-4478, hsa-miR-25-3p, hsa-miR-223-5p, hsa-miR-5011-5p, hsa-miR-6731-5p, hsa-miR-4738-3p, hsa-miR-3143, hsa-miR-574-5p, hsa-miR-633, hsa-miR-6818-3p, hsa-miR-499b-5p, hsa-miR-4701-3p, hsa-miR-942-5p, hsa-miR-6868-5p, hsa-let-7c-5p, hsa-miR-665, hsa-let-7g-5p, hsa-miR-3190-5p, hsa-miR-4684-5p, hsa-miR-6740-5p, hsa-let-7a-5p, hsa-miR-766-3p, hsa-miR-4777-5p, hsa-miR-4720-5p,
hsa-miR-576-3p, hsa-miR-4768-5p, hsa-miR-519c-5p, hsa-miR-4649-3p, hsa-miR-4287, hsa-miR-4282, hsa-miR-6511a-5p, hsa-miR-4765, hsa-miR-6840-3p, hsa-miR-551b-5p, hsa-miR-4685-3p, hsa-let-7e-5p, hsa-miR-3689d, hsa-miR-423-5p, hsa-miR-520c-5p, hsa-miR-5680, hsa-miR-4796-3p, hsa-miR-655-5p, hsa-miR-744-5p, hsa-miR-543, hsa-miR-6851-5p, hsa-miR-6736-5p, hsa-miR-6753-5p, hsa-let-7b-5p, hsa-miR-3184-5p,
hsa-let-7f-5p, hsa-miR-4764-5p, hsa-miR-1277-5p, hsa-miR-5585-5p, hsa-miR-132-3p, hsa-miR-6895-3p, hsa-miR-3929, hsa-miR-4451, hsa-miR-6734-5p, hsa-miR-4325, hsa-miR-3927-3p, hsa-miR-6742-3p, hsa-miR-7152-3p, hsa-miR-122-3p, hsa-miR-582-5p, hsa-miR-6738-5p, hsa-miR-4710, hsa-miR-8067, hsa-miR-196a-3p, hsa-miR-7113-5p, hsa-miR-5186, hsa-miR-885-3p, hsa-miR-3128, hsa-miR-652-3p, hsa-miR-29b-2-5p,
hsa-miR-526a-5p, hsa-miR-5588-5p, hsa-miR-548ax, hsa-miR-190a-3p, hsa-miR-8055, hsa-miR-6831-5p, hsa-miR-1236-5p, hsa-miR-6512-3p, hsa-miR-5008-5p, hsa-miR-4500, hsa-miR-4495, hsa-miR-6516-5p, hsa-miR-4458, hsa-miR-542-3p, hsa-miR-6867-5p, hsa-miR-6720-5p, hsa-miR-6499-3p, hsa-miR-490-3p, hsa-miR-212-3p, hsa-miR-150-5p, hsa-miR-9500, hsa-miR-523-5p, hsa-miR-519b-5p, hsa-miR-6508-5p, hsa-miR-367-3p,
hsa-miR-6865-3p, hsa-miR-522-5p, hsa-miR-6807-5p, hsa-miR-1262, hsa-miR-92b-3p, hsa-miR-661, hsa-miR-6089, hsa-miR-7160-5p, hsa-miR-186-3p, hsa-miR-4537, hsa-miR-320a-3p, hsa-miR-6849-3p, hsa-miR-1910-3p, hsa-miR-593-3p, hsa-miR-98-5p, hsa-miR-7855-5p, hsa-miR-4494, hsa-miR-6776-5p, hsa-miR-1910-5p, hsa-miR-518f-5p, hsa-miR-7703, hsa-miR-519a-5p, hsa-miR-4733-3p, hsa-miR-518e-5p, hsa-miR-4799-3p,
hsa-miR-6760-5p, hsa-miR-6833-3p, hsa-let-7d-5p, hsa-miR-518d-5p, hsa-miR-6743-5p, hsa-miR-6754-5p, hsa-miR-4441, hsa-miR-8085, hsa-miR-4773, hsa-miR-520g-5p, hsa-miR-1243

microRNA set: spermidine biosynthetic process (GO:0008295)
